Organism: Homo sapiens
Source: Enrichr library Rummagene transcription factors
Set type: gene sets mined from supplementary tables of open-access papers
Resource: https://rummagene.com/

Genes (55):
ALOX5, AP1S2, AQP9, ATP6V1B2, CCL2, CCNB1IP1, CD14, CD52, CDA, CES1, CES1P1, CHI3L1, CYBB, DHRS9, FCER1G, FGR, FPR1, GAPT, HSPB1, IFI30, IL1B, ITGAM, KRT81, KRT86, LILRA1,
LILRA2, LILRA3, LILRA4, LILRA6, LILRB1, LILRB2, LILRB5, MAFB, MMP9, MSMO1, MSRB1, NAMPT, NCF1, NCF1B, NCF1C, NCF2, PLIN2, RAB31, RXRA, S100A4, S100A8, S100A9, SGK1, SLC2A14, SLC2A3,
SUCNR1, TGM3, TMEM158, TYROBP, UPP1

Gene list: PMC3782459-pone.0075815.s010.xls-Sheet1-Table S3A Top Statistically Significant Gene Expression Changes Concordant In PL21 HL60 And THP1 Cells GLI2
Study: PMC3782459
